# combined oxidative phosphorylation deficiency 35

Organism: Rattus norvegicus
Source: Rat Genome Database disease ontology annotations
Evidence codes: ISO sequence orthology

A combined oxidative phosphorylation deficiency characterized by global developmental delay with intellectual disability, microcephaly, and early-onset seizures that has material basis in homozygous or compound heterozygous mutation in the TRIT1 gene on chromosome 1p34.2.

Genes annotated directly (1):
- Trit1 (tRNA isopentenyltransferase 1): ISO from OMIM; ISO from ClinVar PMID:24901367

Identifier: DOID:0111464
Synonyms: COXPD35; TRIT1 DEFICIENCY; TRIT1-RELATED CONDITION
Parent terms: is a autosomal recessive disease; is a combined oxidative phosphorylation deficiency
